Organism: Rattus norvegicus
Source: Rat Genome Database disease ontology annotations
Evidence codes: ISO sequence orthology; ISS sequence or structural similarity

Genes annotated directly (40):
- Ofd1 (Ofd1 centriole and centriolar satellite protein): ISO from ClinVar PMID:10892847; ISO from ClinVar PMID:11179005; ISO from ClinVar PMID:16199547
- Pdpr (pyruvate dehydrogenase phosphatase regulatory subunit): ISO from ClinVar PMID:27894351
- Tmem218 (transmembrane protein 218): ISO from ClinVar PMID:33791682
- Cep41 (centrosomal protein 41): ISO from ClinVar PMID:25741868
- Tmem67 (transmembrane protein 67): ISO from ClinVar PMID:16199547
- Trim25 (tripartite motif-containing 25): ISO from ClinVar PMID:28492532
- Txndc15 (thioredoxin domain containing 15): ISO from ClinVar PMID:25741868
- Cc2d2a (coiled-coil and C2 domain containing 2A): ISO from ClinVar PMID:16199547
- B9d1 (B9 domain containing 1): ISO from ClinVar PMID:16199547
- Pibf1 (progesterone immunomodulatory binding factor 1): ISO from ClinVar PMID:26167768
- Mks1 (MKS transition zone complex subunit 1): ISO from ClinVar PMID:16199547
- Rcor1 (REST corepressor 1): ISO from ClinVar PMID:26489029
- Tmem138 (transmembrane protein 138): ISO from ClinVar; ISO from ClinVar PMID:22282472
- B9d2 (B9 domain containing 2): ISO from ClinVar PMID:25741868
- Tmem231 (transmembrane protein 231): ISO from ClinVar PMID:16199547
- Kiaa0586 (KIAA0586 homolog): ISO from ClinVar PMID:25741868
- Ift172 (intraflagellar transport 172): ISO from ClinVar PMID:24140113
- Nphp1 (nephrocystin 1): ISO from ClinVar PMID:16199547; ISO from ClinVar PMID:23559409
- Cep290 (centrosomal protein 290): ISO from ClinVar PMID:16199547
- 4933427D14Rikl (RIKEN cDNA 4933427D14 gene like): ISO from ClinVar PMID:29138412
- Togaram1 (TOG array regulator of axonemal microtubules 1): ISO from ClinVar PMID:25741868
- Ahi1 (Abelson helper integration site 1): ISO from ClinVar PMID:15322546
- Tctn3 (tectonic family member 3): ISO from ClinVar PMID:16199547
- Zic1 (Zic family zinc finger 1): ISS from MouseDO
- Cep104 (centrosomal protein 104): ISO from ClinVar; ISO from ClinVar PMID:16199547
- Camsap1 (calmodulin regulated spectrin-associated protein 1): ISO from ClinVar PMID:16025100
- C2cd3 (C2 domain containing 3 centriole elongation regulator): ISO from ClinVar PMID:25741868
- Ift74 (intraflagellar transport 74): ISO from ClinVar PMID:28492532
- Arl13b (ARF like GTPase 13B): ISO from ClinVar PMID:18674751
- Armc9 (armadillo repeat containing 9): ISO from ClinVar PMID:25741868
- Ift38 (intraflagellar transport 38): ISO from ClinVar PMID:28492532
- Tctn1 (tectonic family member 1): ISO from ClinVar PMID:16199547
- Tmem216 (transmembrane protein 216): ISO from ClinVar PMID:16199547; ISO PMID:20512146
- Cplane1 (ciliogenesis and planar polarity effector complex subunit 1): ISO from ClinVar PMID:22425360
- Tmem237 (transmembrane protein 237): ISO PMID:22152675; ISO from ClinVar PMID:24033266
- Rpgrip1l (Rpgrip1-like): ISO from ClinVar PMID:16199547
- Tctn2 (tectonic family member 2): ISO from ClinVar PMID:16199547
- Nphp3 (nephrocystin 3): ISO from ClinVar; ISO from ClinVar PMID:18371931
- Heatr6 (HEAT repeat containing 6): ISO from ClinVar PMID:28492532
- Inpp5e (inositol polyphosphate-5-phosphatase E): ISO from ClinVar PMID:15786477; ISO PMID:23386033

Genes annotated directly: ISO from ClinVar (13):
Nin, Cby1, Slit3, Esr2, Nos1, Kank1, Plk4, Kif14, Wdr48, Sox8, Lrrc34, Il12rb2, Tmem17

Further genes annotated to more specific terms (29):
- Fam149b1 (family with sequence similarity 149, member B1)
- Rpgrip1 (RPGR interacting protein 1)
- Arl3 (ARF like GTPase 3)
- Micall2 (MICAL-like 2)
- Katnip (katanin interacting protein)
- Nphp4 (nephrocystin 4)
- Ttc21b (tetratricopeptide repeat domain 21B)
- Zfp423 (zinc finger protein 423)
- Nrp1 (neuropilin 1)
- Pdia6 (protein disulfide isomerase family A, member 6)
- Smad6 (SMAD family member 6)
- Glis2 (GLIS family zinc finger 2)
- Parp6 (poly (ADP-ribose) polymerase family, member 6)
- Arhgap29 (Rho GTPase activating protein 29)
- Tbc1d32 (TBC1 domain family, member 32)
- Rlig1 (RNA 5'-phosphate and 3'-OH ligase 1)
- Kif7 (kinesin family member 7)
- Pde6d (phosphodiesterase 6D)
- Crb2 (crumbs cell polarity complex component 2)
- Cspp1 (centrosome and spindle pole associated protein 1)
- Cep120 (centrosomal protein 120)
- Sufu (SUFU negative regulator of hedgehog signaling)
- Pkd1 (polycystin 1, transient receptor potential channel interacting)
- Lsm7 (LSM7 homolog, U6 small nuclear RNA and mRNA degradation associated)
- Mcm8 (minichromosome maintenance 8 homologous recombination repair factor)
- Pkd2 (polycystin 2, transient receptor potential cation channel)
- Fto (FTO, alpha-ketoglutarate dependent dioxygenase)
- Scn4a (sodium voltage-gated channel alpha subunit 4)
- Tmsb4x (thymosin beta 4, X-linked)

Disease: Joubert syndrome
A ciliopathy that is characterized by congenital malformation of the brainstem and agenesis or hypoplasia of the cerebellar vermis leading to an abnormal respiratory pattern, nystagmus, hypotonia, ataxia, and delay in achieving motor milestones.
Identifier: DOID:0050777
Synonyms: JBTS; Joubert syndrome and related disorders
Parent terms: is a ciliopathy; is a cerebellar disease
Child terms with annotated genes: Joubert syndrome with orofaciodigital defect (1); Meckel syndrome 10 (1); Joubert syndrome 35 (1); Joubert syndrome 36 (3); Joubert syndrome 37 (1); Joubert syndrome 38 (1); Joubert syndrome 39 (1); Joubert syndrome 40 (1); Joubert syndrome 30 (1); Joubert syndrome 31 (1); Joubert syndrome 32 (1); Joubert syndrome 33 (1); Joubert syndrome 1 (32); Joubert syndrome 10 (3); Joubert syndrome 13 (1); Joubert syndrome 14 (1); Joubert syndrome 15 (1); Joubert Syndrome 16 (1); Joubert Syndrome 17 (3); Joubert Syndrome 18 (1); Joubert Syndrome 2 (1); Joubert syndrome 20 (2); Joubert syndrome 21 (1); Joubert syndrome 22 (1); Joubert syndrome 23 (1); Joubert syndrome 24 (1); Joubert syndrome 25 (1); Joubert Syndrome 26 (1); Joubert Syndrome 27 (1); Joubert Syndrome 28 (1); Joubert syndrome 3 (1); Joubert syndrome 4 (3); Joubert syndrome 5 (1); Joubert syndrome 6 (2); Joubert syndrome 7 (3); Joubert syndrome 8 (1); Joubert syndrome 9 (4); nephronophthisis 12 (1); nephronophthisis 14 (1); Joubert Syndrome 12 (1)
